Organism: Homo sapiens
Source: Enrichr library Orphanet Augmented 2021
Set type: genes associated with a disease
Resource: http://www.orphadata.org/

Genes (101):
- AKAP13 (A-kinase anchoring protein 13)
- AMBRA1 (autophagy and beclin 1 regulator 1)
- ANKFY1 (ankyrin repeat and FYVE domain containing 1)
- ARFGEF1 (ARF guanine nucleotide exchange factor 1)
- ASXL2 (ASXL transcriptional regulator 2)
- ATG2B (autophagy related 2B)
- ATXN7 (ataxin 7)
- BIRC6 (baculoviral IAP repeat containing 6)
- BLTP1 (bridge-like lipid transfer protein family member 1)
- C2CD3 (C2 domain containing 3 centriole elongation regulator)
- CCDC93 (CCC complex scaffolding subunit CCDC93)
- CDK12 (cyclin dependent kinase 12)
- CDK13 (cyclin dependent kinase 13)
- CHD8 (chromodomain helicase DNA binding protein 8)
- CLEC16A (C-type lectin domain containing 16A)
- DICER1 (dicer 1, ribonuclease III)
- DIP2B (DIP2 acetate--CoA ligase B (putative))
- DMXL1 (Dmx like 1)
- DNAJC13 (DnaJ heat shock protein family (Hsp40) member C13)
- DNHD1 (dynein heavy chain domain 1)
- DYNC1H1 (dynein cytoplasmic 1 heavy chain 1)
- DYRK1A (dual specificity tyrosine phosphorylation regulated kinase 1A)
- EP300 (EP300 lysine acetyltransferase)
- EPG5 (ectopic P-granules 5 autophagy tethering factor)
- FAM193A (family with sequence similarity 193 member A)
- FKBP15 (FKBP prolyl isomerase family member 15)
- FLCN (folliculin)
- FRYL (FRY like transcription coactivator)
- GON4L (gon-4 like)
- GPATCH2L (G-patch domain containing 2 like)
- HEATR5B (HEAT repeat containing 5B)
- HECTD4 (HECT domain E3 ubiquitin protein ligase 4)
- HERC1 (HECT and RLD domain containing E3 ubiquitin protein ligase family member 1)
- HIVEP1 (HIVEP zinc finger 1)
- HTT (huntingtin)
- HUWE1 (HECT, UBA and WWE domain containing E3 ubiquitin protein ligase 1)
- IGF2R (insulin like growth factor 2 receptor)
- INO80 (INO80 complex ATPase subunit)
- INO80D (INO80 complex subunit D)
- KANSL1 (KAT8 regulatory NSL complex subunit 1)
- KATNIP (katanin interacting protein)
- KDM2A (lysine demethylase 2A)
- KMT2D (lysine methyltransferase 2D)
- LRCH3 (leucine rich repeats and calponin homology domain containing 3)
- MACF1 (microtubule actin crosslinking factor 1)
- MCM3AP (minichromosome maintenance complex component 3 associated protein)
- MED13 (mediator complex subunit 13)
- MED13L (mediator complex subunit 13L)
- MON2 (MON2 regulator of endosome-to-Golgi trafficking)
- MTMR3 (myotubularin related protein 3)
- MYCBP2 (MYC binding protein 2)
- MYO9B (myosin IXB)
- NBPF19 (NBPF member 19)
- NBPF9 (NBPF member 9)
- NR2C2 (nuclear receptor subfamily 2 group C member 2)
- NUTM2D (NUT family member 2D)
- PCNX1 (pecanex 1)
- PIKFYVE (phosphoinositide kinase, FYVE-type zinc finger containing)
- PLEKHM1 (pleckstrin homology and RUN domain containing M1)
- PRR14L (proline rich 14 like)
- RALGAPB (Ral GTPase activating protein non-catalytic subunit beta)
- RAPGEF1 (Rap guanine nucleotide exchange factor 1)
- RIC1 (RIC1 partner of RAB6A GEF complex)
- RNF169 (ring finger protein 169)
- RNF213 (ring finger protein 213)
- SETX (senataxin)
- SMCR8 (SMCR8-C9orf72 complex subunit)
- SMG1 (SMG1 nonsense mediated mRNA decay associated PI3K related kinase)
- SMG1P1 (SMG1 pseudogene 1)
- SMG1P3 (SMG1 pseudogene 3)
- SNX29 (sorting nexin 29)
- SPDYE16 (speedy/RINGO cell cycle regulator family member E16)
- SPG11 (SPG11 vesicle trafficking associated, spatacsin)
- SZT2 (SZT2 subunit of KICSTOR complex)
- TAF1 (TATA-box binding protein associated factor 1)
- TAOK1 (TAO kinase 1)
- TCF20 (transcription factor 20)
- TEP1 (telomerase associated protein 1)
- TET3 (tet methylcytosine dioxygenase 3)
- TMEM131 (transmembrane protein 131)
- TRAPPC10 (trafficking protein particle complex subunit 10)
- TRIP12 (thyroid hormone receptor interactor 12)
- TSC1 (TSC complex subunit 1)
- UBR4 (ubiquitin protein ligase E3 component n-recognin 4)
- UBR5 (ubiquitin protein ligase E3 component n-recognin 5)
- USP24 (ubiquitin specific peptidase 24)
- USP34 (ubiquitin specific peptidase 34)
- VPS13B (vacuolar protein sorting 13 homolog B)
- VPS13C (vacuolar protein sorting 13 homolog C)
- VPS13D (vacuolar protein sorting 13 homolog D)
- WASHC2A (WASH complex subunit 2A)
- WASHC2C (WASH complex subunit 2C)
- WNK1 (WNK lysine deficient protein kinase 1)
- ZBTB40 (zinc finger and BTB domain containing 40)
- ZFYVE26 (zinc finger FYVE-type containing 26)
- ZNF407 (zinc finger protein 407)
- ZNF417 (zinc finger protein 417)
- ZNF609 (zinc finger protein 609)
- ZNFX1 (zinc finger NFX1-type containing 1)
- ZSWIM8 (zinc finger SWIM-type containing 8)
- ZZEF1 (zinc finger ZZ-type and EF-hand domain containing 1)

Set: Autosomal recessive spastic paraplegia type 15 ORPHA:100996
